Organism: Macaca mulatta
Source: Gene Ontology annotations
Aspect: biological process
Evidence codes: IEA electronic annotation

Genes annotated directly (2):
- ADAM17 (ADAM metallopeptidase domain 17): involved in, IEA
- KLHL6 (kelch like family member 6): involved in, IEA

GO term: germinal center formation
The process in which germinal centers form. A germinal center is a specialized microenvironment formed when activated B cells enter lymphoid follicles. Germinal centers are the foci for B cell proliferation and somatic hypermutation.
Identifier: GO:0002467
Parent terms: is a adaptive immune response based on somatic recombination of immune receptors built from immunoglobulin superfamily domains; is a anatomical structure formation involved in morphogenesis
